Curated Gene Ontology annotations of one organism
Evidence codes: ISS sequence or structural similarity

NADH dehydrogenase (ubiquinone) activity (molecular function, GO:0008137)
- MT-ND4L (NADH-ubiquinone oxidoreductase chain 4L): enables, ISS

mitochondrial inner membrane (cellular component, GO:0005743)
- MT-ND4L: located in, ISS
- MT-CYB (Cytochrome b): located in, ISS

respiratory chain complex I (cellular component, GO:0045271)
- MT-ND4L: part of, ISS

Organism: Lynx canadensis
